GO term: negative regulation of protein homooligomerization
Species: Gallus gallus
Database: Gene Ontology annotations
Description: Any process that stops, prevents, or reduces the frequency, rate or extent of protein homooligomerization.
Identifier: GO:0032463
Synonyms: down regulation of protein homooligomerization; down-regulation of protein homooligomerization; downregulation of protein homooligomerization
Parent terms: is a negative regulation of protein oligomerization; is a regulation of protein homooligomerization
Regulates: negatively regulates protein homooligomerization
Aspect: biological process
Evidence codes: IEA electronic annotation

Genes annotated directly (2):
- JMJD6 (arginine demethylase and lysine hydroxylase): involved in, IEA
- VPS35 (VPS35 retromer complex component): involved in, IEA
